PMC10119310-41598 2023 33059 MOESM4 ESM.xlsx-KEGG-geneset-CHUK CHUK
Homo sapiens, Enrichr library Rummagene kinases

Study: PMC10119310
Set type: gene sets mined from supplementary tables of open-access papers
Resource: https://rummagene.com/

Genes (121):
- GRB2 (growth factor receptor bound protein 2)
- ARHGAP5 (Rho GTPase activating protein 5)
- MYH10 (myosin heavy chain 10)
- SOS1 (SOS Ras/Rac guanine nucleotide exchange factor 1)
- TAS2R50 (taste 2 receptor member 50)
- CCL21 (C-C motif chemokine ligand 21)
- NSD1 (nuclear receptor binding SET domain protein 1)
- BCL2 (BCL2 apoptosis regulator)
- PDGFC (platelet derived growth factor C)
- PCK2 (phosphoenolpyruvate carboxykinase 2, mitochondrial)
- GTF2H4 (general transcription factor IIH subunit 4)
- CIITA (class II major histocompatibility complex transactivator)
- CD40 (CD40 molecule)
- C4B (complement C4B (Chido/Rodgers blood group))
- UGT1A5 (UDP glucuronosyltransferase family 1 member A5)
- PIK3CG (phosphatidylinositol-4,5-bisphosphate 3-kinase catalytic subunit gamma)
- PLD1 (phospholipase D1)
- PDE4B (phosphodiesterase 4B)
- ACY1 (aminoacylase 1)
- CAMK2B (calcium/calmodulin dependent protein kinase II beta)
- CMPK2 (cytidine/uridine monophosphate kinase 2)
- PLPP1 (phospholipid phosphatase 1)
- TAS2R43 (taste 2 receptor member 43)
- HDAC2 (histone deacetylase 2)
- PPP2R1A (protein phosphatase 2 scaffold subunit Aalpha)
- SOCS3 (suppressor of cytokine signaling 3)
- IRF3 (interferon regulatory factor 3)
- MCM7 (minichromosome maintenance complex component 7)
- ITGAV (integrin subunit alpha V)
- PAK5 (p21 (RAC1) activated kinase 5)
- TAS2R36 (taste 2 receptor member 36)
- UGT2A1 (UDP glucuronosyltransferase family 2 member A1 complex locus)
- GCLM (glutamate-cysteine ligase modifier subunit)
- TGFBR1 (transforming growth factor beta receptor 1)
- APC (APC regulator of Wnt signaling pathway)
- MAPK1 (mitogen-activated protein kinase 1)
- ALG9 (ALG9 alpha-1,2-mannosyltransferase)
- PRKACB (protein kinase cAMP-activated catalytic subunit beta)
- GSTM5 (glutathione S-transferase mu 5)
- GTSE1 (G2 and S-phase expressed 1)
- ITGB1 (integrin subunit beta 1)
- UBE2I (ubiquitin conjugating enzyme E2 I)
- UGT1A9 (UDP glucuronosyltransferase family 1 member A9)
- HLA-DRB3 (major histocompatibility complex, class II, DR beta 3)
- EGFR (epidermal growth factor receptor)
- NRAS (NRAS proto-oncogene, GTPase)
- IL4 (interleukin 4)
- CALM3 (calmodulin 3)
- CDIPT (CDP-diacylglycerol--inositol 3-phosphatidyltransferase)
- MAPK3 (mitogen-activated protein kinase 3)
- STRADA (STE20 related adaptor alpha)
- GPI (glucose-6-phosphate isomerase)
- CAMK2A (calcium/calmodulin dependent protein kinase II alpha)
- ATP1A1 (ATPase Na+/K+ transporting subunit alpha 1)
- TAS2R46 (taste 2 receptor member 46)
- CYP4A22 (cytochrome P450 family 4 subfamily A member 22)
- COX5A (cytochrome c oxidase subunit 5A)
- IL33 (interleukin 33)
- AP3M1 (adaptor related protein complex 3 subunit mu 1)
- HLA-DRB5 (major histocompatibility complex, class II, DR beta 5)
- CSF1R (colony stimulating factor 1 receptor)
- ENO2 (enolase 2)
- VEGFA (vascular endothelial growth factor A)
- FZD5 (frizzled class receptor 5)
- TGFB1 (transforming growth factor beta 1)
- TAS2R19 (taste 2 receptor member 19)
- PRKACA (protein kinase cAMP-activated catalytic subunit alpha)
- UGT1A3 (UDP glucuronosyltransferase family 1 member A3)
- HLA-DQB1 (major histocompatibility complex, class II, DQ beta 1)
- GNAS (GNAS complex locus)
- ITGB4 (integrin subunit beta 4)
- GUCA1ANB-GUCA1A (GUCA1ANB-GUCA1A readthrough)
- GNAI1 (G protein subunit alpha i1)
- CSNK2B (casein kinase 2 beta)
- UGT1A10 (UDP glucuronosyltransferase family 1 member A10)
- PTPRZ1 (protein tyrosine phosphatase receptor type Z1)
- TAS2R30 (taste 2 receptor member 30)
- TP53 (tumor protein p53)
- GSTK1 (glutathione S-transferase kappa 1)
- PCK1 (phosphoenolpyruvate carboxykinase 1)
- HLA-DQB2 (major histocompatibility complex, class II, DQ beta 2)
- CDS2 (CDP-diacylglycerol synthase 2)
- TAS2R31 (taste 2 receptor member 31)
- GSTM1 (glutathione S-transferase mu 1)
- CBL (Cbl proto-oncogene)
- ABCG5 (ATP binding cassette subfamily G member 5)
- CYP4A11 (cytochrome P450 family 4 subfamily A member 11)
- PSMB8 (proteasome 20S subunit beta 8)
- HRAS (HRas proto-oncogene, GTPase)
- CES1P1 (carboxylesterase 1 pseudogene 1)
- PRLR (prolactin receptor)
- TAS2R20 (taste 2 receptor member 20)
- NFATC1 (nuclear factor of activated T cells 1)
- TAS2R33 (taste 2 receptor member 33)
- DYNC1LI1 (dynein cytoplasmic 1 light intermediate chain 1)
- APAF1 (apoptotic peptidase activating factor 1)
- C4B_2 (complement component 4B (Chido/Rodgers blood group), copy 2)
- C4A (complement C4A (Chido/Rodgers blood group))
- UGT1A4 (UDP glucuronosyltransferase family 1 member A4)
- NDUFA2 (NADH:ubiquinone oxidoreductase subunit A2)
- CES1 (carboxylesterase 1)
- UGT1A8 (UDP glucuronosyltransferase family 1 member A8)
- IPPK (inositol-pentakisphosphate 2-kinase)
- MAPKAPK3 (MAPK activated protein kinase 3)
- DIS3 (DIS3 exosome endoribonuclease and 3'-5' exoribonuclease)
- MAPK14 (mitogen-activated protein kinase 14)
- UGT1A7 (UDP glucuronosyltransferase family 1 member A7)
- TAS2R45 (taste 2 receptor member 45)
- PIAS1 (protein inhibitor of activated STAT 1)
- HLA-DRB4 (major histocompatibility complex, class II, DR beta 4)
- ITGB7 (integrin subunit beta 7)
- BCKDHA (branched chain keto acid dehydrogenase E1 subunit alpha)
- NFKBIE (NFKB inhibitor epsilon)
- PHKA2 (phosphorylase kinase regulatory subunit alpha 2)
- HLA-DRB1 (major histocompatibility complex, class II, DR beta 1)
- PLD2 (phospholipase D2)
- PDE3A (phosphodiesterase 3A)
- ECSIT (ECSIT signaling integrator)
- G6PC1 (glucose-6-phosphatase catalytic subunit 1)
- LSM2 (LSM2 homolog, U6 small nuclear RNA and mRNA degradation associated)
- GUCA1A (guanylate cyclase activator 1A)
